# MP_INCREASED_BRAIN_IRON_LEVEL

Organism: Mus musculus
Source: MSigDB 2026.2.Mm, Mammalian Phenotype Ontology

increase in the amount of iron present in the brain tissue

Members (5):
- 1600014C10Rik (RIKEN cDNA 1600014C10 gene)
- Gfap (glial fibrillary acidic protein)
- Ireb2 (iron responsive element binding protein 2)
- Slc30a10 (solute carrier family 30, member 10)
- Slc40a1 (solute carrier family 40 (iron-regulated transporter), member 1)

Exact source: MP:0020365
